Organism: Homo sapiens
Source: DisGeNET, all sources
Class: Neoplastic Process

Score below 0.1, mostly text-mined (6):
MSI1, PIK3CA, PIK3CB, PIK3CD, PIK3CG, EIF2AK2

Disease: Refractory Glioblastoma
UMLS: C4687446
